Aatf (apoptosis antagonizing transcription factor)
Mus musculus, RegNetwork

Targets (5):
- Foxp3 (forkhead box P3)
- Maged1 (MAGE family member D1)
- Ngfr (nerve growth factor receptor (TNFR superfamily, member 16))
- Rb1 (RB transcriptional corepressor 1)
- Tsg101 (tumor susceptibility gene 101)
